Organism: Homo sapiens
Source: Enrichr library DisGeNET
Set type: genes associated with a disease
Resource: https://www.disgenet.org

Genes (13):
RCBTB1, MAOA, VEGFA, CTNNB1, FZD5, TSPAN12, FZD4, NDP, ZNF408, LRP5, KIF11, STK39, FZD1

Gene set: Familial Exudative Vitreoretinopathy
